# Hes5 (hes family bHLH transcription factor 5)

Organism: Mus musculus
Source: TFLink, small- and large-scale evidence

Targets (3298):
Acaa1a, Adam23, Sh3bp4, Dipk1a, Wdr43, Rnpepl1, Tenm3, Eef1a2, Slc27a4, Lysmd3, Naxd, Galnt2, Stard7, Kdm4c, Hs6st2, Utp4, Cetn4, Secisbp2, Zbtb25, Retreg3, Carm1, Ets1, Traj52, Zfp771, Vps13a,
Tlk2, Dph6, 1810049J17Rik, Cdk9, Mlxip, Fbxw7, 4930507D05Rik, Adgrb1, Pip4k2a, Ube2i, Usf3, Mfsd11, Gtf2a1, Tars1, Desi2, Phactr2, Ptpn14, Akt1s1, Zfp277, Cd2ap, Nedd4, Ppp1r35, Cnnm3, Pip4p2, Opa3,
Tcf4, Tpr, Anks3, Sod2, Ak4, Gm42878, Ccnj, Hipk3, Actg1, Arl4a, Farp1, Ccdc47, Gab1, Mia3, Mettl23, Mkrn1, Tbc1d13, Mbd3, Cfap97, Cntnap3, Nfkb2, Tmem43, Kcnj11, Trak2, Traf4,
Epc2, Txnrd2, Ssh1, Ccdc38, Atp11a, Gpr153, AW554918, Trmt2a, Ppp3ca, Rbm4b, Dcaf6, Rpl19, Ube2g1, Wee1, Eif4enif1, Litaf, Shisa3, Zc3h7a, Adipor2, Adam22, Ikzf2, Fgfrl1, Dazap1, Dock1, Pdss1,
Rab29, Atpaf2, Cul1, Slc19a2, Crls1, Picalm, Ttc28, Fus, Sun2, Cdc40, Mroh8, Haspin, Ndfip1, Lgi2, Itgb3, Actr3, Smad7, Ehmt1, Cdr2l, Mrps26, Erbin, Hdac4, Arhgdia, Gli3, Orc3,
Hs6st3, Smurf1, Zfp451, Rev1, Vash2, Xkr6, Zfp592, Brca2, Mmaa, Tbc1d9, Adcy9, Vps26b, Il10rb, Septin10, Zbtb38, Dym, Tacc1, Parp6, Lrrc75b, Map1lc3a, Abhd10, Mapk1, Ano1, Rab22a, Naa15,
Kdm3a, Sptbn1, Zbtb37, Stag1, Serp1, Gm5475, Det1, Riox2, Sh3rf3, Upf1, Pxk, G3bp1, Cdk16, Slc4a4, Ccdc9, Lef1, Zfas1, Klhl12, Atoh7, Scarf2, Eps8, Tob1, Ubac2, Immt, Eif4g2,
Naa50, Cspg5, Gfpt1, Raf1, Zswim7, Cpne7, Bcorl1, 4933408J17Rik, Fnbp1, Desi1, Btg3, Acadl, Chrna7, Bod1, Lhfpl6, Stat5b, Il6st, H6pd, Kmt2d, Efcab14, Ddi2, Urgcp, Abhd17a, Cul4b, Ncbp2,
Rapgef6, Ptpn11, Mrtfa, Zfp467, Cdc34, Pip4k2c, Mapk1ip1, Sel1l, Klf3, Rab4a, Xrcc6, Arl8a, Runx1t1, Entr1, Gtf2e2, Elovl2, Gabbr1, Gria2, Spdya, Stx1a, Xxylt1, Farp2, Ap5m1, Bsg, Bcl7a,
Abr, Pla2g12a, Cxxc5, Fbxl16, Dync1li1, Ankrd40, Igf2r, Slc66a2, Rbm33, Tmem145, Myl12a, Agl, Eri1, Slc35a1, Pgbd5, Gm11149, Tpgs2, Ankrd28, Cyld, Parp8, Hook1, Cnot8, Nampt, Cux2, Rab7,
Dicer1, Bmpr1a, Kansl3, Qki, Slc25a39, Ptma, Tcf12, Mapda, Tent4b, Kpna2, Tmem106c, Sfi1, Spice1, Dtd2, E2f5, Wtip, Pacs2, Rnf146, Sec24d, Ppp1r16a, Primpol, Atf3, Senp8, Ube3c, Zmym2,
Tbc1d15, Tnks2, Zfp423, Nuak1, Mtss1, Tmem259, Mxi1, Batf3, Bfsp1, Snrpe, Zfp644, Polr2b, Fbxo46, Creld2, Banf1, Akirin2, 4930519P11Rik, Fzr1, Ephb4, Srpk1, Ehd4, Sema3c, Lbr, Srrd, Ptprk,
Csrp2, Terf2, Nfix, Dcph1, Pgap4, Slc30a2, Etv3, Tanc2, Kras, Mttp, Dst, Stx6, Speg, Gsn, Gpam, Dot1l, Zcrb1, Anapc16, Csnk1e, P4htm, Gatc, Adgrb3, Dok1, Atp2a2, Meiosin,
Tor1aip2, Phlda3, Zfp800, Ppp4r2, Ergic2, Bach2, Usp40, Zfyve28, Gramd1a, Kank2, Rapgef1, Mast4, Acvr2b, Msh3, Brd10, Slk, Dhfr, Comt, Nacc1, Nsf, Gmeb2, Cct7, Dut, Erlin1, Slc35d1,
Rasl10a, Hsdl1, Gm20503, Hs2st1, Ccser1, Osgep, Ddx39b, Mef2a, Cacna1h, Plekhg5, Ttll1, Ntrk1, Ccdc92, Tent4a, Bicdl1, Nbeal1, Rab35, Ca11, Fam13b, Cacng4, Esco1, Ssbp2, Krtap5-3, Rai14, Anp32b,
Rpn2, Gnb4, Osbpl1a, Isoc1, Sugct, Kdelr3, Gm10720, Inafm2, Arfgef1, Ncoa2, Rgs3, Vezf1, Avpi1, Gpx4, Slc12a5, Odc1, Cdca7l, Misp3, Hdgf, Chst10, Fzd2, Tmem183a, Rab43, Kif13a, Rnft2,
Crtc1, Gm10762, Mthfd2l, Rassf1, Esrra, Pcnx4, Lingo2, Limd2, Fam81a, Prkag2, Micall1, Homer1, Ggnbp1, Adgra2, Prr7, Fam20c, Ap1ar, Ube2d2a, Upf2, Alyref, Dlk1, Zfp219, Kcnmb4, Gclc, Catsper2,
Anks1b, Slain2, Btbd3, Doc2a, Zfp827, Faxc, Tmem106b, Fam171b, Socs5, Psmg1, Susd4, Lypd6b, Ddhd2, D930048N14Rik, Lsm4, Ptpn12, Exosc3, Dcun1d1, Ssx2ip, Dhps, Wapl, Fbxl20, Glis2, Cyth2, Ybx2,
Lrp10, Mpv17l2, Draxin, Slitrk1, Tspan5, Zfp9, Arpc5, Larp1, Maea, Phtf1, Nanos1, Zfp524, Syt16, Vmn1r4, Bend5, Cbx1, Spmip7, Smchd1, Cdc42bpb, Dyrk3, Klhl15, Gabrg3, Satb1, Myo9a, Csde1,
Tram2, Bag2, Pum1, Ppp1cb, Rptor, Nr2c2, Amigo2, Dzip3, Src, Glud1, Rbbp4, Zscan29, Zbtb8os, Qtman, Pitpna, Tubb6, Tmem117, Pdxp, Srsf9, Zfp652, Prkce, Pradc1, Rasa1, Lair1, Msl2,
Cox15, Lpar1, Lasp1, Als2, Trim3, Spata1, Dnajc6, Mindy2, Chchd4, Git1, Rbm39, Ap2m1, Krcc1, Usp49, Itga6, Ntf5, Ndc1, Zfp943, Rasgrp2, Map2k2, Wac, Mthfd2, Ift57, Cutc, Dock4,
Nrbf2, Eif1ad, Frat1, Rundc1, B930094E09Rik, Dennd5a, Rab3gap2, Sorcs1, Mtch1, Mtmr7, Rpl22l1, Sik3, Polrmt, Chd7, Cntnap2, Pitpnc1, Fgfr2, Zfp777, Fip1l1, Ptges2, Cnga1, Ascc1, Tmcc3, Kpnb1, Adgra3,
Jph1, Map3k20, Rmnd1, Golm1, Dpy19l1, Zdhhc3, Smg6, Kmt2e, Tubgcp4, Coq2, Crebzf, Mgat4a, Gfra4, Nemp1, Zbtb44, Ranbp1, Arglu1, Pip5k1b, Rap2c, E2f1, Smarca4, Stx4a, Rcc1, Rpl13, Gsg1l,
Sirt1, Ext1, Carmil1, Mtfr1, Tsc22d1, Ing5, Sh3glb1, Zfp318, Supt3, Rhot1, Bend3, Ap5z1, Foxj2, Nrf1, Eeig1, Ano10, Mettl1, Lrp12, Appl1, Utp14b, Lmo4, Pole4, Pdcd6ip, Fam221b, Igf2bp3,
Ywhaq, Rps19, Hbp1, Hdac5, Obsl1, Map4k3, Zfp512b, Dnajc25, Gm527, Syt2, Prag1, Kctd2, Nphp4, Pde5a, Itpr2, Golga1, Drg1, Clip1, Taf4, Rusc1, Radil, Rnf187, Ndnf, Cetn3, Vgll4,
Fkbp2, Actr2, Etv4, Nacc2, Ppp1r12a, A930002H24Rik, Ttc34, Uck2, Fam149b, Ube2d3, Coprs, Phip, Ppp1r26, Map4, Tbcel, Cirbp, Anapc11, Zfp696, Csnk1d, Klhl22, Purb, Pdgfc, Prx, Nek6, Slc11a2,
Ythdf1, Nploc4, Mrs2, Slc10a7, Kcnh6, Trpc4ap, Capn2, Kiaa0100, Sh3pxd2a, Snap23, Sesn1, Ttc14, Aldh7a1, Myo1d, Thrb, Tmcc1, Pacsin1, Ugt8a, Elk4, Prex1, Spag9, Syt12, Wnt9a, Hacd1, Cox6a1,
BC034090, Slc6a12, Rgs10, Batf2, Nsun2, Hmgxb4, Chac1, Rora, Cinp, Hyi, Snx27, Arhgap21, Prcd, Plekhj1, Rad17, Uba6, Stk11, Fnip2, Cdk6, Apobec3, Dennd2a, Akt1, Gab2, Colec12, Ppp4r3a,
Zmynd19, Ppp2cb, Hnrnpul1, Sys1, Trim44, Mgme1, Rnf130, Bmp2k, Ilrun, Mapk9, Igsf3, Fgfr3, Rab1a, Sqor, Ppp1r18, Sirt7, Spdye4b, Casz1, Magi2, Taok2, Egr1, Cbarp, Ssu2, Baz2b, Psip1,
Maff, Pbld1, Ccdc50, Ppib, Mrpl45, Snx24, Syncrip, Sumo1, Ssbp4, Dhcr24, Adar, Rcan3, Camsap2, Zfp995, Lcorl, Fbxo43, Lrrc8b, Tsc22d2, Pcdh18, Sgsm2, Susd6, Tmem121b, Sav1, Bscl2, Abca5,
Wrn, Bcam, Ankrd13c, Fam3c, Col13a1, Ssb, Pus7, Tmem256, Chd1l, Dgcr8, Zdhhc5, Peak1, Fst, Gprin1, Chsy1, Rap1gds1, Gja3, Pou6f1, Eif3a, Fam168b, Osbpl2, Bag5, Tbc1d20, 4930524J08Rik, Sp1,
Nsmce2, Eid1, Sbf1, Map4k5, Ncoa7, Pigf, Nemp2, Arid1b, Arid4b, Klhdc2, Pno1, Camk2n2, Dpf1, Bcl9l, Noa1, Exoc5, Camkv, Rpl5, Wnt4, Per2, Afg3l1, Cep192, Samd4, Fndc5, Ldb1,
Kif17, Srsf1, Asxl2, Ash2l, Larp4, 2410002F23Rik, Phc2, Slc6a6, Sec61a1, Pcbp1, Mier1, Mfhas1, Zbtb39, Rhou, Mtcl2, Hivep3, Ddx50, Usp13, Midn, Mtx2, Tmem64, Cenpb, Wdr1, Safb, Spats2,
Anp32a, Fbxo31, Camk2n1, Irf2bp2, Hdhd5, Anp32e, Zfp710, Aagab, Rock2, Atp1a1, Morc2a, Szrd1, Styx, Mknk2, Sccpdh, Dnaaf10, Peds1, Crlf3, Cggbp1, Fasn, Atp8b2, Tubb5, Usp12, D16Ertd472e, Rnf126,
Cd47, Tmem184a, Ptpdc1, Tmem116, Sema6a, Nell2, Foxk2, Nt5c2, Spryd3, Chpf, Ttc9c, Ube2b, Gm6658, Srcap, Kif21b, Cnot6l, Wnt7b, Arhgap33, Nmnat1, Ninj1, Gm10715, Klf16, Gata4, Crim1, Zdhhc13,
Ube2j2, Sh3bp1, Ercc2, Mdga1, Ccna2, Fbxo41, Cdadc1, Stim2, Racgap1, Msl3, Wdr45b, Mettl25b, Ttc3, Zscan25, Calm1, Epn1, C1qtnf5, Ilf3, Chsy3, Klc1, Inf2, Dhx40, Yars1, Crhr1, Lman1,
Dnaaf1, Mettl22, Khdrbs3, Gng12, Rab3a, Tmem217, Spock1, Nfat5, Bcl7c, Map1lc3b, Ppp1r3d, Sdhaf2, Smad1, Trp53rka, Ak9, Phldb1, Amer3, Patl1, Ctcf, Cntrl, Sypl1, Tpst1, Ccny, Rhno1, Trip12,
Zdhhc2, Tpm1, Dtnbp1, Atp13a3, Tardbp, Eef2k, Fxr2, Phf3, Arhgef10l, Washc5, Actn1, Ift25, Ebag9, Ppa1, Sulf2, Nmd3, Abl1, Ascc3, Fbxo36, Ntn3, 2810408A11Rik, Hps4, Pafah1b2, Wipf3, Btbd1,
Tpmt, Mn1, Zfp319, Med13l, Rbm6, Angel2, Gm10801, Usp31, Tas1r1, A930033H14Rik, Kcnip1, Sacm1l, Ehmt2, Fam234b, Capn7, Stk39, Cd164, Eeig2, Mpped2, Tmem135, Wiz, Akip1, Pcgf1, Grb10, Plcxd1,
Zfp354c, Ppara, Ncs1, Srr, Cldn12, Kif1c, Ncoa1, Pusl1, Lypd6, Gnao1, Sms, Kcns3, Acap3, Clcn2, Pmpca, Wnt11, Pcgf5, Arl3, Atxn7l1, Ado, Igf2, Acvr1c, Arhgef1, Pigp, Mbtps1,
Nckipsd, Dmxl1, Cep41, 4933406P04Rik, Sephs1, Bsn, Setd2, Tcf3, Gclm, Arhgap35, Mex3b, Ccdc6, Strbp, Fchsd2, Ptpn3, Akap9, Camsap1, Maf, Kcnh3, Spred2, Tstd2, Uap1, Hcn4, Crem, Cers2,
Rybp, Bpgm, Mpzl1, Ldha, Rb1cc1, Mllt10, Tada1, Mcmbp, Stk38, Gm5617, Ubl3, Eif4g1, Glra1, Eme2, Iba57, Abi2, Lsm3, Pkn2, Thap12, Fbxl3, Tmem45a, Spint1, Mtcl1, Map3k2, Nudt18,
Acaca, Atg12, Aven, Bbc3, Pomt1, Itgav, Tcta, Rabgef1, Guk1, Pdgfa, Zbtb48, Smad5, Sox5, Nbl1, Iqch, Slc44a1, Mcm7, Calm3, Hsf5, Fam124a, Rimklb, Tmem70, Leng8, Cln5, Gpr146,
Zbtb10, Ppp2r3d, Tspan33, Dtx3, Atp9a, Atl3, Slc25a1, Ywhag, Far1, Cdon, Zfp580, Dixdc1, Nova1, Mylk, Thap4, Ifitm10, Fbln1, Nme6, Plekhg1, Lzic, Zc2hc1a, Jade3, Vps26a, Evl, Myo19,
Sh3gl3, Tnpo2, Ctnnal1, Hook3, Hlx, Rbm15b, Ccdc148, Utp18, 3110070M22Rik, Arhgef7, Efr3b, Msantd3, Phtf2, Nfib, Otud4, Cip2a, Btf3l4, Tsnax, Gphn, Tmem120b, Wnt5b, Raly, Zdhhc17, Sfswap, Chn1,
Gad2, Gpbp1l1, Tmem8b, Ppfia1, Clgn, Synm, Slc35e3, Pcdh7, Phf10, Nsun6, Asap1, Mtus2, Gjc1, Lrp3, Tbpl1, Fam53a, Rnf167, Ikbip, Mad2l2, Tbkbp1, Fsd1l, Slc24a3, Usp1, Atxn7l3, Rundc3b,
Tpd52l2, Prkaca, Sorcs3, Ankrd26, Lrrc59, Lin7c, Gdf1, Zdhhc18, Mapre3, Wbp4, Rhoa, Mogs, Rock1, Zfp280b, Glyr1, Ptov1, Lhfpl3, Hspd1, Ilk, Vamp4, Dpf2, Herc3, Rap1b, Selenon, Nudt3,
Man1a, Bbs12, Kdelr2, Cilk1, Cbx7, Riok2, Dyrk1b, Kcng3, Tbc1d2b, Ccdc88c, Psmd11, Dbp, Macir, Ranbp17, Vps8, Ptpn1, Gm21738, Rnf170, Ctdspl, Klhdc1, Scaf11, Tgfbr1, Spry2, Ltbp1, Ccdc91,
Vars1, Erbb3, Tpd52l1, Hmgn1, Dclk2, Snx5, Phf14, 4933424G06Rik, Rcbtb2, Snap91, Marchf5, Setd3, Zhx2, Ptprd, Lyrm4, Tet2, Cdc42ep3, Usp34, Ankrd6, Arrb2, Gm13090, Xpo4, Lrrc8d, U2af1, Tenm4,
Stkld1, Eif2a, Patl2, Tbc1d14, Srsf2, Pfn1, Sgtb, Lats1, Eef1d, D630045J12Rik, Chrna4, Ift81, Lamtor2, Cdk8, Stx16, Cebpg, Spindoc, Tsen54, Apex1, Ss18l1, Ap1g1, Basp1, Birc2, Adamts3, Sec22c,
Dlgap4, Grpel2, Cdh2, Dynll1, Slc30a4, Zfp106, Cpsf6, Mbp, Tlk1, Gm10722, Dbn1, Atrnl1, Fam20b, Dpysl2, Nf1, Caprin1, Cpeb3, Mcidas, Clcnkb, Stt3b, Lmbr1, Rwdd4a, Frmd4b, Clba1, Sult2b1,
Pheta1, Zfp384, Zbtb49, Rbms1, Gnai1, Napepld, Zdhhc12, Tex15, Phospho1, Tmed2, Iffo1, Cspp1, Large1, Setx, Rgl1, Ppm1l, Gdpd5, Dennd5b, 2310057M21Rik, Slc25a51, Taf10, Btf3, Pds5b, Rabggtb, Mapkapk5,
Cluh, Scube1, Hectd4, Ccdc3, Cmtm7, Prpf38b, Pwwp2b, Poglut3, C1qbp, Brd4, Rbm26, Cacnb4, Slc25a40, Slc4a2, Zkscan6, Foxo3, Cracdl, Prss36, Arrb1, Oxr1, Efna3, Rbsn, Rps6ka1, Mrpl48, Mboat2,
Zdhhc7, Krit1, Cbl, Htr6, Dtnb, Cdc27, Ssbp3, Prdm6, Kcp, B4galnt3, Gid4, Met, Arhgap29, Nab1, Bmi1, Zc3h12c, Brd2, Klhl2, Prr16, Parp4, Rest, Set, Nck1, Mrgbp, Tmem170,
Chmp5, Aak1, Alg6, Sf1, Odf2l, Unc80, Phf2, Nprl3, Tent5a, Dnpep, Mcfd2, Mmadhc, Terb2, Srgap1, Trnp1, Rwdd1, Kctd20, Zswim6, Rnf38, Mllt1, Sncaip, Mycbp, Keap1, Gse1, Kdm1b,
Mapk8, G2e3, Tmeff1, Psmd2, Sdk1, Gnpnat1, Nucleolin, Mgat4b, Trp53inp2, Ppfibp1, Trib1, Ears2, Klf13, Mbd2, Pstpip2, Tef, Vps16, Tdrd5, Gtf2ird2, Pum2, Saysd1, Sestd1, Xylt2, Yy1, Twf2,
Shank3, Usp6nl, Gata2, 9530068E07Rik, Psme3, Ric1, Adam32, Zfp618, Gpaa1, Qser1, B4galt5, Dyrk2, Lrig1, Dock8, Itpr3, Pofut1, Arf5, Elmod1, Mapk1ip1l, Tle5, Hdac11, Zfp568, A730071L15Rik, Zbtb9, Tgfbi,
Magi1, Atp6v1c1, Prkcd, Actb, Rps15, Cic, Ttll12, Ahdc1, Calm2, Gga1, Gng5, Atg10, Pam, Trmt10a, A530084C06Rik, Dnal4, Prrt4, Slc25a5, Acad10, Dffb, Chmp7, Atn1, Nt5m, Slc15a4, Ggact,
Kctd18, Ing3, Ube2k, Fosl2, Pcbd2, Irx2, Sppl3, Axin1, Amdhd1, Ncoa5, Cmip, Cbfb, Ctdsp1, P4ha2, Tmtc1, Sfmbt1, Zfp516, Relt, Tmem229b, Rara, Mapre1, Ugp2, Hfm1, Cdkn2aip, Gtf2i,
Nudt19, Lrrc41, Olfm1, Pwwp2a, Ogdhl, Timeless, Dnajc13, Dnajb14, Snx6, Pts, Sfxn2, Ppif, Cuedc1, Vps13c, Baiap2, Mxd4, Klf4, Apaf1, Dnaja1, Card10, Slc29a4, Trf, Champ1, Gm10840, Asap2,
Fbxl14, Lin9, Foxk1, Ogfrl1, Fbxo21, Kdm4b, Zcchc2, Arf1, Ccnd2, Prkd1, Sfxn1, Shisa9, Tuba1b, Ryr3, Mapt, Mark2, Cttnbp2nl, Ubfd1, Dusp3, Ephb6, Rbpj, Adipor1, Lrfn5, Brd3, Mex3a,
Ncbp1, Taf11, Nadk, Suv39h2, Rspo4, Myo5b, Rnf14, Spo11, Nbea, Trim37, Arpc2, Tmem74b, Sdcbp, 4930408O17Rik, Slc16a6, Lgalsl, Szt2, Inpp4b, Xkr4, Kctd15, Lrrc75a, Thumpd2, Erc1, Ngly1, Sh2b3,
Tmem123, Ptgfrn, Prdm4, Fut8, Zfp740, Dusp8, Cep126, Cys1, Mast2, Sbf2, Bbip1, Fkbp1b, Snx13, Fras1, Znfx1, Vegfc, Tatdn2, Pfn2, Socs6, Unc5d, Frmd4a, Gm10549, Jhy, Ror2, Bpnt1,
Inhca, Unc5b, Rarg, Bckdhb, Arfgef2, Rps6ka5, Cenpv, Chst3, Inca1, Trpm7, Lcor, Dennd6a, Slmap, Rac3, Stxbp1, Negr1, Klf9, Cbx2, Cnppd1, B3galnt2, Hmgcs1, Zbed4, Slc35b3, Tgfa, Mbd6,
Mtnd2, Pdia5, Tnk2, Gna11, Llgl1, Mterf3, Mier2, Tmem200b, Gna12, Smad2, Tut7, Pgrmc2, Cat, Clcn6, Egr4, Neurl4, Zfp236, Naa30, Smo, Htr7, Cep104, Mark1, Myo5a, Rrp1b, Nfyb,
Lrrc47, Gm10800, Stimate, Itga5, Atf1, Ero1a, Kcna4, Tm9sf3, Cacng3, Adck2, Strap, Wipi2, Gopc, Rai1, Acer2, Flywch1, Hivep2, R3hdm2, Myo18a, Tcf7, Prkar2a, Dusp14, Cryzl1, Ncor2, Ift46,
Rfx7, Fam120a, Foxc1, Tex30, Dvl2, Zfp217, Chpt1, Pbrm1, Afdn, Gabrb3, Ppp1r13b, Doc2b, Osbp2, Tmf1, Ccdc171, Stau1, Lhx2, Wdr90, Adrm1, Tmcc2, B4galnt4, Arl5a, Septin8, Adam19, Metap1,
Pclo, Gli2, Rpl27a, Qrich1, Kdm2b, Zfp362, Btbd2, Cdk14, Tgfbr3, Ykt6, Ogfr, Wdr12, Ice1, Ift88, Marchf8, Thbs4, Dbndd2, Mcur1, Lypd1, Tmem179, Eepd1, Shld2, Znrf2, Zfp629, Hrh1,
Flrt2, Dlgap1, Mpc2, Tnks, Pabpc1, Pgp, Tfdp1, Zfp768, Ensa, Fkbp9, Podxl, Zfp810, Cep78, Sptbn4, Btbd6, Ppp2r1a, Kpna6, Epb41, Patj, Mrps7, Acvr2a, Csgalnact2, Scrt1, Fem1b, Prpsap1,
Unkl, Pitx2, Tbc1d5, Flvcr1, Celf6, Atp6v1h, Vash1, Rexo2, Ube2o, Gpbp1, Trps1, Agbl5, Tada2a, Eed, Grb2, Tbc1d10b, Cdyl2, Plod1, Inpp4a, Hnrnpdl, Jpt2, Lfng, Plcl2, Pias2, Rubcn,
Tmem131l, Dgkz, Ipo5, Enoph1, Dpm1, Fiz1, Nr6a1, Aff1, Odf2, Plekha3, Otulinl, Tgif2, Pkp4, Dgkg, Nfrkb, Dynlt1, Ctbp1, Etnk2, Smarce1, Wdr41, Ola1, Marchf7, Egln1, Dapk2, Cnot12,
Bri3bp, Serpine2, Smim14, Dusp7, Dctd, Samd1, Ptprs, Stxbp4, Ankib1, Ibtk, Smg1, Acvr1b, Slc60a2b, Lrp8, Rcsd1, Grtp1, Zfp292, Nipbl, Pgap1, Taf5l, Echdc1, Tubgcp2, Alkbh5, Hdhd2, Ppat,
Strn3, Tfdp2, Nynrin, Wdr26, Nol4l, Pex5l, Naa25, Ajap1, Ube2e3, Myrip, Zfp438, Agps, Cers1, Letmd1, Galnt10, Mink1, Irf5, Nomo1, Bend7, Tbc1d12, Dusp2, Dnai1, Ptbp3, Prkaa1, Hsp90aa1,
Bltp3a, Prkacb, Ccnk, Sub1, Apc, Stxbp5, Cyrib, Ptn, Rhobtb1, Kcnd3, Tcf25, Sprtn, Ablim2, Mtnd1, Baz1a, Bbx, Zmiz2, Myd88, Pde1b, Jazf1, Spred1, Med13, Mapk14, Sinhcaf, Nub1,
Tasp1, Usp33, Rhoq, Yaf2, Fbxo33, Frs3, Hic2, Ank1, Pdik1l, St8sia1, Rad51c, Vkorc1l1, Kcnh2, Abcg2, Cplane1, Vdac3, Hnrnpf, Tdrd7, Rpp38, Eid2, Derpc, Gm10719, Ctu2, Polr1d, Lrba,
Fam220a, Vrk2, Reps1, Paics, Jag2, Igf1r, Gga3, Rapgef2, Chka, Gm9903, Lrrc42, Tgfbrap1, Tmtc2, Lap3, Grik4, Fbxo6, Klhdc10, Lypla1, Cdc14b, Armc6, Spopl, Bcar3, Galnt11, Tusc3, Bap1,
Vac14, Vav3, Ankrd52, Cdyl, Wdr5, Shprh, Xpo5, Tipin, Mbnl1, Srcin1, Nktr, Gas2, Nectin1, Kif2a, Cnn3, Tmem198, Rab14, Fgfr1op2, Thrap3, Camkk2, Ak3, Senp6, Atmin, Acad12, Hspa9,
Steap2, Raver2, Twsg1, Fmnl3, Lmtk3, Gm29394, Smad3, Rbbp7, Aatf, Polh, Icmt, Arl4c, Mfn2, Rxra, Rufy2, Flt1, Sclt1, Lif, Ccdc136, Gm266, Rims2, Zdhhc9, Gm20431, Bag6, Tut4,
Asic1, Thra, Celf2, Hras, Dap3, Ldlrad4, Dusp22, Tiparp, Nob1, Casp3, Thsd4, Ccne1, Lzts2, Sec24a, Dock7, Pnrc1, Blvra, Gps2, Siral2, Triap1, Jmjd6, Tmem267, Ehbp1, Nr2f6, Rimbp2,
Pdpk1, Rps14, Rab11fip2, Washc1, Eif2ak3, Copb1, Brwd1, Syt7, Flnc, Kalrn, Trappc11, Chadl, Mdk, Ccdc107, Pcif1, Sema4b, Aspscr1, Pde8a, Ezh1, Gmcl1, Galnt1, Nr2c1, Rplp2, Tigd2, Vldlr,
Ctnnb1, Fam91a1, Slc30a1, Lpp, Xpnpep1, Rgs7, Atp6v1a, Snorc, Klf10, Lcmt2, Usb1, Phf12, Ankrd12, Cftr, Rfc1, Siah1a, Huwe1, Nap1l4, Pex10, Gm11168, Fbxo42, Acvr1, Tmed3, Ywhab, Gnai2,
Cox18, Cep350, Setd1a, Rbm42, Pi4ka, Ing2, Hectd2, Tomm6, Synrg, Zfpm1, Asb8, Lpin2, Clcf1, Kcnj4, Rab11fip1, Zc3h8, Map3k1, Prickle1, Clptm1l, Slc7a10, Macroh2a1, Chd1, Hcfc2, Notch1, Nup210,
Sanbr, Tm2d3, Tor1aip1, Anapc5, Slc27a2, Pdpr, Rap1gap, Phf7, Adgrl1, Tnpo1, Plec, Slc35e1, Mier3, Tpt1, Atp5pd, Adcy2, Hint1, Camk2b, Zranb2, Pias3, Ankrd24, Zfp326, Kcnk2, Gtf2ird1, Gnaq,
Myl4, Lrfn1, Akain1, Gk5, Tasor, Hnrnpl, Tex264, Rab6b, Kansl1, Rnf115, Birc6, Frg2f1, Kctd21, Camta1, Ociad2, Slco3a1, Nsd2, Chuk, Agtpbp1, Gas2l1, Lingo3, Arid1a, Rbbp6, Fmnl2, Cxxc4,
Aamdc, Jmjd1c, Ywhaz, Eef2kmt, Arih1, Tmem201, Hrh3, Hnrnpr, Grin2b, Eml4, Srsf11, Sdccag8, Ezr, Barx2, F2r, Wasf1, Tceal3, Slc44a3, Ash1l, Hnrnpa2b1, Evi5, Agtrap, Fhip2b, Kif1b, Epc1,
Peli1, Smyd2, Tsga10, Plk3, Fars2, Znrf1, Lpin1, Ptp4a2, Mgat3, Thada, Fam117b, Pard6g, Hsp90ab1, Rnf4, Mdm2, Tdg, Atxn2, Csnk1a1, Atp2b1, Ddx10, Txlna, Kctd1, Rbak, Eci1, Gabbr2,
Trhde, Prkar1b, Map2k7, Upp2, Trim7, Srf, Foxm1, Slc25a24, Srgap3, Bcl2l11, Zfp532, Atp6v1b2, Cnksr3, Grip1, Gm10718, Abhd17c, Cep112, Raph1, Morf4l2, Nfia, Sugp2, Wsb2, Scap, Arhgap22, Actr1b,
Mesd, Ptprj, Azin1, Gar1, Thoc7, Slc25a38, Slc25a10, Ezh2, Rasd2, Trim13, Ranbp9, Frs2, Yrdc, Etnk1, Zmym4, Per3, Traf2, Pou2f1, Plekhh3, Btbd18, Dlg5, 2010109A12Rik, Trim59, Ube3b, Zfp511,
Tmem63a, Zfp609, Rnf227, Cmc1, Ep400, Tox2, Pola2, Map9, Npepps, Fbxl4, Syt14, Mbtd1, Fign, Prkcb, Fkbp5, Ccnh, Heca, Rasgef1c, Arl8b, Agrn, Rasl10b, Ube3a, Cse1l, Srsf6, Pacs1,
Adnp, Zbtb7a, N4bp2, Kcnt1, Bcl6, Aifm1, Cdk13, Insr, Abl2, Kcna3, Selenof, Gm5464, Fam163b, Ywhah, Gm9958, B3gat2, Zmiz1, Ccdc112, Fbxl17, Zbtb1, Foxf1, Prkar2b, Poli, Arf2, Unc5a,
Kcnt2, Noxo1, Pabir1, Bpi, Rmi1, Slc25a11, Slc60a1, Axin2, Nrep, Zswim5, Cntln, Tab2, Kbtbd12, Hnrnpu, Adprs, Safb2, Actn4, Smarcd3, Prok2, Camta2, Ndufa13, L3mbtl3, Dnmt1, Eif2b5, Epm2a,
Gatad2b, Nck2, Glis1, Ssbp1, Ttll11, Sdc3, Casp6, Galk1, Hectd1, Dab2ip, Cry1, Cnbp, Kcmf1, Tapt1, Plekhh1, Mtnap1, Ttll4, Oxsm, Gm10717, Cdh4, Hbs1l, Sez6l, Alg12, Dhrs13, Rev3l,
E2f7, Smap1, Gdf7, Mpdu1, Gnb1, Sack1g, Fbxo10, Rprd2, Add1, Gramd4, Nos1ap, Smad4, Prep, Vma12, Bacc1, Rnf7, Chchd7, Pard3, Yjefn3, Pbx2, Marchf6, Ephb2, Mtmr12, Chrm3, Fyttd1,
Tex14, Thop1, Gm21985, Eef1akmt3, Ube2j1, Nup188, Dll3, Nup58, Prickle2, Csnk1g2, Fam120c, Arhgap42, Sh3rf1, Plagl2, C1galt1, Mgll, Ak6, Amfr, Polr3d, Foxp1, Gsdme, Fam162a, Cped1, Noc2l, Phf24,
Spc24, Akap13, Tsc22d4, Atosa, Gemin7, Sumf2, Slc16a3, Kcnma1, Ank, Usp4, Ggnbp2, Cbfa2t2, Suv39h1, Arl5b, Rragd, Gars1, Tbk1, Ahcyl1, Snd1, Cep70, Sptan1, Fndc3b, Ptges3, Sc5d, Metrnl,
Dennd1a, Tec, Wdr53, Irs2, Lsm14b, Med8, Akap1, Slc25a13, Dip2c, Cyp46a1, Tmem60, Gtpbp6, Cep295, Glp1r, Prtn3, Sh3glb2, Rbbp8, Ptpn4, Fgd5, Kat5, Coq5, Lysmd2, Pdia3, Tprg1l, Ssh2,
Ptpn21, Ttpal, Syde2, Ckap5, Polr3e, Fam199x, Odr4, Ppp2r2d, Son, Celsr1, Rflnb, Isl1, Loxl3, Slc22a12, Slc12a2, Dipk2a, Igfbp4, Dennd1b, Ulk2, Fbxo27, Entrep2, Elovl7, Cnot2, Trim24, Srsf3,
Purg, Crtc3, Mllt6, Hipk2, Itfg2, Cab39, Ntng2, Nod1, Spred3, Map4k4, Fermt2, Spg7, S100pbp, Tpd52, Myef2, Cibar1, Zfp12, Ahsa2, Klf15, Taf9, Cpne6, Lyar, Hspa8, Abcf1, Srd5a1,
Dcbld1, Ltv1, Gdf9, Ntn1, Nsd3, Supv3l1, Adra1d, Lypla2, Fam117a, Ptk7, Clp1, Slc16a10, Arhgap20, Slc16a1, Pitpnm3, Csk, Hmces, Sumo2, Spire2, Fubp1, Zfp395, Bmp7, Usp28, Cbln1, Cacna1d,
Smurf2, Glrx2, Ppp1r9a, Orai2, Kdm1a, Med28, Ntrk2, Ube2m, Ccdc62, Myo6, Cct8, Cops7a, Septin11, Mmp17, D3Ertd751e, Fbrsl1, Rc3h2, Kif2b, Noazfp, Il6ra, Pyurf, Bbof1, Mycbp2, Bag1, Zfp518b,
Topbp1, Rab12, Slc38a12, Msi2, Thap2, Eif1a, Npm1, Ap5b1, Cfl2, Akap7, Gipc1, Luc7l3, Dhx15, Klhl35, Lats2, Rnf2, Slc35g1, Wdr4, Cobll1, Slc48a1, Srsf4, Nfkb1, Dnajc2, Cfap184, Gpsm1,
Zfand3, Nr3c2, Rbm7, Gorasp2, Mtmr2, Pam16, Fhl4, Fhip1b, Skil, Slbp, Fxr1, Uggt1, Aldh1a2, Bora, Rab5if, Golga5, Chtop, Bend4, Dbf4, Tbl1xr1, Vcpkmt, Psmc2, Ring1, Pik3ip1, Zbtb14,
Apip, Mob2, Dnajc11, Prkdc, Homer2, Hp1bp3, Sugt1, Ehd1, N4bp3, Caprin2, Commd10, Clint1, Ubp1, Pan3, Ngef, Ephx4, Golga4, Bnip3, Ppp1r8, Lpgat1, Cd24a, Mkrn2, Rusc2, Eif5a, Pank2,
Cnp, Atp5pf, Arap2, Ca7, Tada2b, Fam171a1, Zfp82, Usp16, Chtf8, Arhgef40, St3gal5, Carmil3, Drd4, Ubqln4, Ift80, Fbxw11, Sdk2, Gm5468, Sema3f, Cc2d1b, Dnmt3b, Txndc5, Bcap29, Pygo2, Aif1l,
Xpc, Bicd2, Gnaz, Snx21, Rcbtb1, Ubtd2, Rnf10, Pals2, Shisa7, 1810010H24Rik, Oxsr1, Ccar1, Btbd9, Hecw2, Lpcat1, Bcl2, Jarid2, Fbxw4, Grsf1, Immp2l, Exoc2, Ppargc1b, Arrdc3, H2az1, Bbs7,
Prune2, Grk3, Cdh23, Duxf4, Zfpm2, Arhgef39, Exosc7, Brap, Zc3h14, Pprc1, Heg1, Aebp2, Mia2, Gtf2a2, Akt2, Elp1, Recql, Smarcc1, Kpna1, Rbpms, Asxl3, Pear1, Arhgef11, Gm20532, Pard3b,
Cnn2, H3-3a, Cnot6, Ckap4, Sp3, Fgf9, Tnrc6c, Pard6b, Yju2, Rprd1b, Nkain1, Phldb2, Lrrc10b, Poldip2, Cdca2, Maml1, Diras1, Slc25a28, E2f3, Prdm2, Tpm4, Zbtb41, Tmem87b, Ppp1r3e, Syndig1l,
Zfp280d, Me1, Mmd, Tnfrsf11a, Sf3a2, Ric8b, Atxn2l, Zfp664, Zkscan2, Gnl3, Abcc1, Lrrc1, Kpna4, Stx11, Milr1, Gm43552, Yeats4, Rnf26, Gen1, Ago1, Kctd9, Donson, Zbtb47, Tra2b, Miga1,
Crhr2, Ankrd9, Bcl7b, Sgpl1, Kcnq4, Mrpl53, Arhgef12, Memo1, Pdk1, Plekha1, Slc12a4, Stx1b, Rab10, Rfx3, Abitram, Kdm7a, Tmem243, Dido1, Itsn1, Bpnt2, Hspe1, Srm, Usp24, Spsb2, Naa16,
Tuba1c, Pou4f3, Nectin3, Cep57l1, Setd5, Tbc1d1, Hdac7, Rnf144a, Coxfa4, Prmt3, Gm3625, Wrnip1, Snx14, Gpat4, Kcnab2, Tfrc, Dock5, St3gal3, Xpo1, Dctn1, Polr3c, Kank4, Kcnq3, Kcnk9, Cpeb2,
Mrrf, Nabp1, Qdpr, Cox20, Ttc19, Lrfn4, Tmem53, Tspan9, Senp3, Taf7l, Smarcc2, Fbxo30, Impdh1, Nrp2, Slc41a2, Sipa1l1, Plekha5, H2az2, Eif4e2, Fhl3, Zfp639, Tle1, Wdtc1, Sash1, Birc5,
Rhobtb3, Lrp6, Irs1, Spns2, Atpaf1, Hipk1, Efhc2, Kif7, Rab40c, Ap2a2, Rab3ip, P3h1, Ift54, Matr3, Morc1, Eif4h, Sfr1, Shisa6, N4bp2l1, Med12l, Auts2, Cyth1, Tet3, Hspa4l, Rftn1,
Arf3, Atl1, Rap2a, B4galt4, Gcn1, Tmem54, Rb1, Slc25a33, Ssc4d, Faap20, Magi3, Pde8b, Aqp11, Lsm14a, Mmgt2, Gmds, Snx7, Rbp4, Cdv3, Bri3, Hspa12b, Zzz3, Dnajb4, E130114P18Rik, Rem1,
Whrn, Ecd, Nup205, Ralgds, Vps26c, Nrxn2, Ythdc1, Syt9, Scn5a, Senp5, Igfbp2, Phf23, Ube2r2, Capzb, Fbxl7, Pik3cb, Sptssa, Lhfpl2, Txnip, Paxip1, Bach1, Agap1, Mta3, Fam222a, Ube2q2,
Nrip1, Cyb5d2, Eif1, Gpd2, Sipa1l3, Rimkla, Fads3, Rbm18, Ark2n, Braf, Agbl3, Aig1, Nab2, Rnf114, Brd1, Cul4a, Tti1, Naa12, Pcsk7, Kif14, Rcc2, Pex1, Gnas, Abca2, Ets2,
Ppp2r3a, Jak2, Timcc, Cisd2, Shkbp1, Ttc21b, Ddr1, Tgfb2, Eif1b, Gpr19, Elac1, Prdm11, Rfng, Pdzrn3, Armh1, Ppp4r1, Foxj3, Surf4, Cdkn2a, Rhod, Nup50, Rgs17, Syngr1, Unc119, Rasal2,
Retreg2, Stx2, Plppr3, Sema4c, Snx29, Elf2, Zdhhc21, Snap29, Hmg20a, Ell, Apcdd1, Zbtb42, Stk38l, Iqsec3, Sh3bgrl2, Cmpk1, Hoga1, Plag1, Psma7, Zbtb21, Prima1, Hs6st1, Lmnb1, Cbfa2t3, Gm15217,
Dynll2, Fads2, Cacna1c, Entpd5, Akap10, Hdlbp, Uqcrq, Fam217b, Ube2e1, Nabp2, Map3k9, Bmp2, Plekho1, Arf6, Zmynd11, Igdcc3, Zcchc24, Tdp2, Kbtbd8, Nadk2, Pdp1, Dapk1, Podxl2, Klc2, Ccser2,
Itprid2, Golim4, Fndc4, Erp29, Rnf166, Eva1c, Dlgap3, Adarb1, Rnft1, Vdac1, Abhd5, Slc22a5, Vcf1, Grk2, Ube2v2, Smad9, Dmxl2, Rictor, Ypel1, Ap4m1, Adgrl2, Usp35, Tanc1, Arid4a, Pdzd8,
Zfp523, Add3, Nt5c3, Ythdf2, Zbtb5, Stau2, Kat6b, Klhl17, Spata6, Clk2, Trp73, Klre1, Furin, Fam78a, Atxn7l2, Adi1, Slc27a3, B4galt1, Acot13, Pura, Unc5c, Zcchc7, Cnnm1, Zfp706, Oxct1,
Coa8, Elk3, Taf12, Cnih3, Sec14l1, Ankrd50, Wfdc3, Dux, Nipa2, Rars2, Pik3ca, Prr3, Eno1, Dact3, Tubg1, Snx25, Ddx6, Atg4b, Egfl7, Trabd2b, Sec24b, Abcd3, Rere, Rif1, Plcg1,
C2, Spesp1, Nexn, Pogk, Brsk1, Srpk2, Pbld2, Efemp2, Pkn1, Nhsl2, Shb, Tmem263, Igdcc4, Brd7, Capza2, Nsmce3, Tigd5, Zhx1, Stx12, Kctd12, Mcm4, Egln2, Ep300, Hnrnph3, Ralgps2,
Rnf149, Usp2, Pcgf3, Wwp2, Rap1a, Ppp1r12c, Clstn1, Uri1, Smc6, Phf20, Slc6a17, Elapor2, Dlx4, Dedd, Paip2b, Phf1, Kmt5a, Fyb1, Fkbp1a, Degs1, St3gal4, Slc35b2, Kpna3, Alpk3, Irf1,
Hip1, Rad54b, Paip1, Ptpn13, Lrrc56, Ube2q1, Dolk, Rhbdf1, Dnttip1, Bcl11b, Mex3d, Pphln1, Tdp1, Ccdc73, Ankrd17, Ephb1, Rnf214, Dock9, Sp4, Bcl9, Otud7a, Zfx, Bend6, Slc12a6, Pskh1,
Arhgef2, Mast1, Ssrp1, Hmgb1, Mapk6, Zfand4, Ap3s1, Lmbr1l, Popdc1, Scamp5, Kifc3, Bmal1, Dact1, Vegfb, Pals1, Asph, Dop1a, Gpn3, Il1r1, Ints6, Txnl4a, Tbc1d24, Rpl14, Homer3, Gm5447,
Insig1, Mgat5b, Sox12, Pank1, Uhmk1, Adss2, Lemd1, Cited2, Mpp3, Pcmt1, Sbk1, Tmem170b, Samd5, Dap, Klf11, Chaf1b, Atp2c1, Gpc1, Auh, Or6c38, Fkbp4, Hjurp, Zfp637, Ctnnbip1, Dennd4b,
Gfer, Ube2e2, Tspan18, Mipol1, Rnf217, Zbtb46, Fam161a, Gramd1c, Atp11c, Ptp4a1, Ggn, Acot7, Mdm4, Cln6, Dnajc5, Nat9, Rasgrf1, Agpat2, Med26, Cacna1a, Ctbp2, Ppp2r5a, Ccl25, Gart, Azin2,
Ankrd29, Trim26, Epb41l4b, Naa40, Usp42, Ptprh, Arl2bp, Jade2, H3c2, Ccdc149, Dcaf5, Nsmaf, Grhl1, Cdk5r1, Man1a2, Etv6, Khdrbs1, Dyrk1a, Gkap1, Ppp4r4, Zfp628, Slc22a23, Mapk7, Lrrc58, Rrp8,
Ficd, 2310033P09Rik, Mctp1, Bzw1, Ube4b, Nln, Ran, Acp6, Mef2c, Seh1l, Marchf11, Nlgn2, Chmp4b, Wbp11, Slc7a6, Pxdn, Edem1, Zfyve9, Myb, Foxp4, Susd1, Rala, Ksr2, Herpud2, Pitpnm2,
Cnnm2, Mthfr, Crebl2, Gng10, Urb2, Cript, Ube2n, Csnk2a2, Mettl27, St3gal2, Cand1, Josd1, Ivns1abp, Cebpb, Ugcg, Fbn2, Pcid2, Ipo8, Sh3pxd2b, Sdf4, Tgtp1, Zc3h4, Gnl1, Npnt, Pigl,
Sema6d, Ddn, Tuba3a, Mios, Knop1, Atp5mc3, Sall4, Erc2, Ggps1, Casp8ap2, Ptges3l, Hint2, She, Inpp5a, Arsg, H2-K1, Adcy5, Dek, Ccne2, Yars2, Rexo1, Gprc5b, Elf4, Pdhx, Mix23,
Ryk, Kbtbd2, Aff4, Rsad1, Ppp1r3f, H1f10, G3bp2, Rcor2, Scn1b, Apba1, Crk, Cmtr1, Cecr2, Apbb1, Rab34, Slc61a1, Tmed7, Prkaa2, Tgtp2, Rcor1, Canx, Kmt2b, Plcb4
